Set: PMC3166463 F3
Species: Homo sapiens
Database: Enrichr library PFOCR Pathways 2023
Study: PMC3166463
Set type: genes read from a pathway figure of a published paper
Resource: https://pfocr.wikipathways.org/

Genes (10):
- ECSIT (ECSIT signaling integrator)
- IRGM (immunity related GTPase M)
- IRGM2
- MAVS (mitochondrial antiviral signaling protein)
- NLRP3 (NLR family pyrin domain containing 3)
- NLRX1 (NLR family member X1)
- TLR1 (toll like receptor 1)
- TLR2 (toll like receptor 2)
- TLR4 (toll like receptor 4)
- TRAF6 (TNF receptor associated factor 6)
